Organism: Canis lupus familiaris
Source: Gene Ontology annotations
Aspect: biological process
Evidence codes: IBA biological aspect of ancestor

Genes annotated directly (1):
- PNP (purine nucleoside phosphorylase): involved in, IBA

GO term: guanosine catabolic process
The chemical reactions and pathways resulting in the breakdown of guanine, guanine riboside, a nucleoside with a wide species distribution.
Identifier: GO:0046115
Synonyms: guanosine breakdown; guanosine catabolism; guanosine degradation
Parent terms: is a guanosine metabolic process; is a guanosine-containing compound catabolic process
